ZC3H8
Homo sapiens, Enrichr library huMAP

Set type: proteins that physically interact with the named protein or belong to its complex
Resource: http://proteincomplexes.org/

Genes (38):
ZNF512 DDX21 NOP53 NSA2 SURF6 RPS24 DHX57 NOL12 PURA RPS13 FTSJ3 ZNF771 DDX24 LYAR LLPH LIN28B SF3B2 MRPS26 MOV10 ZCCHC9 TSR1 DDX10 PABPC4 BRIX1 DHX30
MYBBP1A GZF1 GNL3 GTPBP4 RPL15 NOP16 RPL26 RBM28 BMS1 RPS5 GAR1 CCDC137 LARP7
